AGAP7P (Homo sapiens): relations recorded in curated interaction databases

AGAP7P interacts with HSPB1 (IntAct/BioGRID) [PMID 25277244]; NEK4 (IntAct/BioGRID) [PMID 25798074]; SHANK3 (IntAct/BioGRID) [PMID 21653829].